Organism: Homo sapiens
Source: Harmonizome dataset Pathway Commons Protein-Protein Interactions
Set type: interacting protein
Association: protein-protein associations from low-throughput or high-throughput protein-protein interaction data
Measurement: association by data aggregation

Genes (2):
HNF4A, UBC

Gene set: DEPDC5
DEP domain containing 5. This gene encodes a member of the IML1 family of proteins involved in G-protein signaling pathways. The mechanistic target of rapamycin complex 1 (mTORC1) pathway regulates cell growth by sensing the availability of nutrients. The protein encoded by this gene is a component of the GATOR1 (GAP activity toward Rags) complex which inhibits the amino acid-sensing branch of the mTORC1 pathway. Mutations in this gene are associated with autosomal dominant familial focal epilepsy with variable foci. A single nucleotide polymorphism in an intron of this gene has been associated with an increased risk of hepatocellular carcinoma in individuals with chronic hepatitis C virus infection. Alternative splicing results in multiple transcript variants. [provided by RefSeq, Mar 2014] (NCBI Entrez Gene Database, 9681)
Link: http://www.ncbi.nlm.nih.gov/gene/9681
